Structure: fibula cartilage condensation
Species: Mus musculus
Database: Alliance of Genome Resources curated wild-type expression
Identifier: EMAPA:18154
Parent terms: is a hindlimb cartilage condensation; part of lower leg mesenchyme
Aspect: anatomical structure

Genes expressed here (10):
- Bmp2 (bone morphogenetic protein 2): (TS22, RNA in situ) PMID:27802170
- Ofcc1 (orofacial cleft 1 candidate 1): (TS22, RNA in situ) PMID:19766735
- Bmp4 (bone morphogenetic protein 4): (TS22, RNA in situ) PMID:10644413
- Gas1 (growth arrest specific 1): (TS22, RNA in situ) PMID:11356029
- Hoxd9 (homeobox D9): (TS22, RNA in situ) PMID:2569970
- Grhl3 (grainyhead like transcription factor 3): (TS22, RNA in situ) PMID:27802170
- Rbp4 (retinol binding protein 4, plasma): (TS22, RNA in situ) PMID:23224267
- Adam8 (a disintegrin and metallopeptidase domain 8): (TS22, RNA in situ) PMID:15580619
- Lrp5 (low density lipoprotein receptor-related protein 5): (TS22, RNA in situ) PMID:27802170
- Bmpr1b (bone morphogenetic protein receptor, type 1B): (TS22, RNA in situ) PMID:10644413
